ANAPC7
Homo sapiens, Harmonizome dataset NURSA Protein-Protein Interactions

anaphase promoting complex subunit 7. This gene encodes a tetratricopeptide repeat containing component of the anaphase promoting complex/cyclosome (APC/C), a large E3 ubiquitin ligase that controls cell cycle progression by targeting a number of cell cycle regulators such as B-type cyclins for 26S proteasome-mediated degradation through ubiquitination. The encoded protein is required for proper protein ubiquitination function of APC/C and for the interaction of APC/C with certain transcription coactivators. Multiple transcript variants encoding different isoforms have been found for this gene. [provided by RefSeq, Nov 2008] (NCBI Entrez Gene Database, 51434)

Link: http://www.ncbi.nlm.nih.gov/gene/51434
Set type: interacting protein
Association: protein-protein associations by co-occurrence of proteins in complexes recovered using IP-MS
Measurement: protein complex by immuno-precipitation followed by mass spectrometry

Genes (7):
CDC27, CDC23, CDC16, ANAPC5, ANAPC1, ANAPC2, ANAPC4
